GO term: neural tube formation
Species: Danio rerio
Database: Gene Ontology annotations
Description: The formation of a tube from the flat layer of ectodermal cells known as the neural plate. This will give rise to the central nervous system.
Identifier: GO:0001841
Synonyms: neural tube morphogenesis; neurulation
Parent terms: is a embryonic epithelial tube formation; part of neural tube development
Child terms with annotated genes: primary neural tube formation (11)
Aspect: biological process
Evidence codes: IEA electronic annotation; IGI genetic interaction; IMP mutant phenotype

Genes annotated directly (13):
- pals1a (protein associated with LIN7 1, MAGUK p55 family member a): acts upstream of or within, IMP PMID:18817769
- vangl2 (VANGL planar cell polarity protein 2): acts upstream of or within, IMP PMID:16407953
- nin (ninein (GSK3B interacting protein)): acts upstream of or within, IMP PMID:22933543
- pcdh19 (protocadherin 19): acts upstream of or within, IMP PMID:19615992 | involved in, IMP PMID:21115806
- scrib (scribble planar cell polarity protein): acts upstream of or within, IMP PMID:21185191
- cdh1 (cadherin 1, type 1, E-cadherin (epithelial)): acts upstream of or within, IMP PMID:15768401 | involved in, IEA
- dlx5a (distal-less homeobox 5a): acts upstream of or within, IMP PMID:30889190
- cdh2 (cadherin 2, type 1, N-cadherin (neuronal)): involved in, IMP PMID:21115806; IEA
- htt (huntingtin): acts upstream of or within, IMP PMID:22466506
- prkci (protein kinase C, iota): acts upstream of or within, IGI with ZFIN:ZDB-GENO-090819-1 PMID:18817769
- dlx6a (distal-less homeobox 6a): acts upstream of or within, IMP PMID:30889190
- ccdc88c (coiled-coil and HOOK domain protein 88C): involved in, IMP PMID:30948426
- neo1a (neogenin 1a): acts upstream of or within, IMP PMID:15081375

Genes annotated directly: involved in, IEA (8):
- cdh13 (cadherin 13, H-cadherin (heart))
- cdh15 (cadherin 15, type 1, M-cadherin (myotubule))
- cdh28 (cadherin 28)
- cdh30 (cadherin 30)
- cdh31 (cadherin 31)
- si:busm1-71b9.3 (si:busm1-71b9.3)
- si:dkey-30c15.12 (si:dkey-30c15.12)
- zmp:0000000625 (zmp:0000000625)

Further genes annotated to more specific terms (11):
arhgef19, bbs9, ccdc85b, grhl3, hoxb1b, pcsk9, phactr4a, phactr4b, prickle1b, tdgf1, vaspb
